Set: MP_ABNORMAL_UVEA_MORPHOLOGY
Species: Mus musculus
Database: MSigDB 2026.2.Mm, Mammalian Phenotype Ontology
Description: any structural anomaly of the pigmented vascular coat of the eyeball, consisting of the iris, ciliary body, and choroid
Exact source: MP:0005197

Members (234):
Aasdhppt, Abca4, Abcc6, Abhd11, Abhd17b, Abi2, Acadsb, Adam15, Adam17, Adamts10, Adamtsl4, Agap1, Ahsg, Alkbh1, Amotl2, Ap1g1, Apmap, Apoe, Aqp11, Atf4, Awat2, Bcar3, Bloc1s4, Bloc1s5, Bmp4,
Bmpr1b, C1qtnf5, Cap2, Catsperz, Ccdc191, Ccdc28a, Ccl2, Ccr2, Cd36, Cd44, Cd46, Cd59a, Cfh, Chd7, Chic2, Chrm3, Chrna3, Cited2, Col18a1, Col2a1, Col4a1, Col4a3, Commd9, Cpap, Cryge,
Cubn, Cx3cr1, Cyb561, Cyp1b1, Cyp4v3, Dct, Diaph3, Dsg1b, Dtnbp1, Duoxa2, Dync1li1, Ece1, Eddm3b, Ednrb, Efemp1, Efna5, Egln3, Eif3d, Eif3f, Elavl2, Elmod1, Elovl5, Emc8, Epb41l1, Eps15l1,
Esyt1, Fam163a, Fgf7, Flna, Foxc1, Foxc2, Foxe3, Foxf2, Frem2, Frmd4b, Fshr, Ftx, Gas1, Gja1, Gja8, Glce, Gli3, Glyr1, Gpnmb, Gpr143, Grip1, Grm6, Gt(ROSA)26Sor, Hps1, Hps3,
Hps4, Hps5, Hps6, Hs2st1, Hsd17b4, Hsf4, Icam1, Igsf9b, Il10, Ints15, Itfg2, Itgb2, Itpr1, Jag1, Jmjd1c, Kat14, Kcnv1, Kdm8, Kera, Kxd1, Ldlr, Lgr4, Limk2, Lmx1b, Loxl1,
Lpcat1, Ltbp2, Ltbp3, Lyst, Mab21l1, Maf, Map3k1, Masp1, Med12l, Mitf, Msx2, Myo10, Myom2, Ncald, Ndst1, Nectin1, Nectin3, Nos1, Nos2, Nptn, Nrg1, Ntrk1, Nxn, Otx1, Otx2,
Pax2, Pax6, Pdc, Pex6, Phox2b, Pitx2, Pitx3, Pkig, Plat, Plau, Plekha5, Plg, Pmel, Podn, Ppargc1a, Ppfia3, Ppp1r13l, Ppp2r5c, Prdm4, Prkcq, Prss56, Ptgs2, Ptpn18, Pxdn, Rab10,
Rab18, Rab38, Rnps1, Rpe65, Rps7, Sag, Sars1, Sdc4, Sema3e, Sema3f, Serpinc1, Sh3pxd2b, Sipa1l3, Sirt1, Slc13a4, Slc20a2, Slc24a5, Slc38a8, Slc44a1, Slx4, Smoc1, Snip1, Sox2, Spns2, Stk35,
Stra6, Taco1, Tdrd7, Ten1, Tex2, Tfap2a, Tfap2b, Tg, Tgfa, Tgfb2, Timp3, Tmem165, Tmem98, Trip13, Trpm1, Trpm3, Trpv4, Tspyl5, Tssk4, Ttc39c, Tyr, Tyrp1, U2af1, Ube3b, Ubl7,
Usp50, Vav2, Vldlr, Vopp1, Vps33a, Wnt2b, Zeb1, Zfp329, Zfp597
